GO term: nickel cation binding
Species: Xenopus tropicalis
Database: Gene Ontology annotations
Description: Binding to a nickel (Ni) cation.
Identifier: GO:0016151
Synonyms: Ni binding; nickel binding
Parent terms: is a transition metal ion binding
Aspect: molecular function
Evidence codes: IEA electronic annotation

Genes annotated directly (2):
- adi1 (acireductone dioxygenase 1): enables, IEA
- adi1l (acireductone dioxygenase 1 like): enables, IEA
